ptprk
Homo sapiens, Harmonizome dataset GeneRIF Biological Term Annotations

protein tyrosine phosphatase, receptor type, K. The protein encoded by this gene is a member of the protein tyrosine phosphatase (PTP) family. PTPs are known to be signaling molecules that regulate a variety of cellular processes including cell growth, differentiation, mitotic cycle, and oncogenic transformation. This PTP possesses an extracellular region, a single transmembrane region, and two tandem catalytic domains, and thus represents a receptor-type PTP. The extracellular region contains a meprin-A5 antigen-PTP mu (MAM) domain, an Ig-like domain and four fibronectin type III-like repeats. This PTP was shown to mediate homophilic intercellular interaction, possibly through the interaction with beta- and gamma-catenin at adherens junctions. Expression of this gene was found to be stimulated by TGF-beta 1, which may be important for the inhibition of keratinocyte proliferation. [provided by RefSeq, Jul 2008] (NCBI Entrez Gene Database, 5796)

Set type: biological term
Association: gene-biological term associations from literature-supported statements describing functions of genes
Measurement: association by literature curation

Genes (4):
- PTPRK (protein tyrosine phosphatase receptor type K)
- CTNNB1 (catenin beta 1)
- TGFB1 (transforming growth factor beta 1)
- CDH1 (cadherin 1)
